Gene list: GOMF_AMINOACYLTRANSFERASE_ACTIVITY
Species: Mus musculus
Database: MSigDB 2026.2.Mm, GO molecular function
Description: aminoacyltransferase activity
Exact source: GO:0016755

Members (489):
Aktip, Amfr, Anapc10, Anapc11, Ankib1, Arel1, Arih1, Arih2, Ark2c, Ark2n, Armc5, Asb1, Asb12, Asb2, Asb4, Ate1, Atg10, Atg12, Atg3, Atg5, Aurkaip1, Bard1, Bcor, Bfar, Birc2,
Birc3, Birc5, Birc6, Birc7, Brap, Brca1, Bspry, Btrc, Cbl, Cblb, Cblc, Cbll1, Cbx4, Ccnb1ip1, Ccnc, Cdc34, Cdc34b, Cdc42, Cdk8, Cdkn2a, Cdkn2b, Chfr, Cnot4, Cop1, Cracr2b,
Cul1, Cul3, Cul4a, D7Ertd443e, Dcst1, Dcun1d1, Dcun1d2, Dcun1d3, Dcun1d4, Dcun1d5, Ddb2, Dtl, Dtx1, Dtx2, Dtx3, Dtx3l, Dtx4, Dzip3, E4f1, Egr2, Epb42, F13a1, Fancf, Fancl, Fbxl14,
Fbxl22, Fbxl3, Fbxo11, Fbxo15, Fbxo17, Fbxo2, Fbxo27, Fbxo30, Fbxo4, Fbxo40, Fbxo44, Fbxo6, Fbxw11, Fbxw8, G2e3, Ggt1, Ggt5, Gid4, Gm20517, Hace1, Hdac4, Hdac6, Hectd1, Hectd2, Hectd3,
Hectd4, Hecw1, Hecw2, Herc1, Herc2, Herc3, Herc4, Herc6, Hltf, Huwe1, Irf2bp1, Irf2bpl, Itch, Jade2, Katna1, Kcmf1, Kctd13, Klhl13, Klhl20, Klhl21, Klhl42, Klhl9, Lnx1, Lnx2, Lonrf1,
Lonrf2, Lonrf3, Lrsam1, Ltn1, Maea, Magel2, Malt1, Map3k1, Marchf1, Marchf10, Marchf11, Marchf2, Marchf3, Marchf4, Marchf5, Marchf6, Marchf7, Marchf8, Marchf9, Mdm2, Med1, Med10, Med11, Med12, Med17,
Med18, Med21, Med23, Med24, Med27, Med30, Med31, Med6, Med7, Med8, Mefv, Mex3c, Mgrn1, Mib1, Mib2, Mid1, Mid2, Mkrn1, Mkrn2, Mkrn3, Msl2, Mul1, Mycbp2, Mylip, Nccrp1,
Nedd4, Nedd4l, Neurl1a, Neurl1b, Neurl2, Neurl3, Neurl4, Nfx1, Nhlrc1, Nhlrc3, Nosip, Nsmce1, Nsmce2, Nt5c2, Obi1, Pcgf3, Pcgf5, Pdzrn3, Peli1, Peli2, Peli3, Pex10, Pex2, Phf7, Pias1,
Pias2, Pias3, Pias4, Pja1, Pja2, Pml, Ppil2, Ppp1r11, Prkn, Prpf19, Qpct, Qpctl, Rabgef1, Rad18, Rad54l2, Rag1, Ranbp2, Rbbp6, Rbck1, Rbx1, Rc3h1, Rc3h2, Rchy1, Rffl, Rfpl4,
Rfwd3, Ring1, Rlim, Rmnd5a, Rmnd5b, Rnf10, Rnf103, Rnf11, Rnf111, Rnf112, Rnf113a1, Rnf113a2, Rnf114, Rnf115, Rnf121, Rnf122, Rnf123, Rnf125, Rnf126, Rnf128, Rnf13, Rnf130, Rnf133, Rnf135, Rnf138,
Rnf138rt1, Rnf139, Rnf14, Rnf141, Rnf144a, Rnf144b, Rnf145, Rnf146, Rnf148, Rnf149, Rnf150, Rnf151, Rnf152, Rnf157, Rnf166, Rnf167, Rnf168, Rnf169, Rnf170, Rnf180, Rnf181, Rnf182, Rnf183, Rnf185, Rnf186,
Rnf187, Rnf19a, Rnf19b, Rnf2, Rnf20, Rnf208, Rnf212, Rnf212b, Rnf213, Rnf214, Rnf215, Rnf216, Rnf217, Rnf220, Rnf223, Rnf225, Rnf227, Rnf25, Rnf26, Rnf26rt, Rnf31, Rnf34, Rnf38, Rnf39, Rnf4,
Rnf40, Rnf41, Rnf43, Rnf44, Rnf5, Rnf6, Rnf7, Rnf7l, Rnf8, Rnft1, Rnft2, Rpgr, Rspry1, Sh3rf1, Sh3rf2, Sh3rf3, Sharpin, Shprh, Siah1a, Siah1b, Siah2, Siah3, Skp1, Smurf1, Smurf2,
Stub1, Sumo2, Sumo3, Syvn1, Taf1, Tgm1, Tgm2, Tgm3, Tgm4, Tgm5, Tgm6, Tgm7, Tmem129, Tnfaip1, Tnfaip3, Topors, Traf2, Traf3, Traf3ip2, Traf4, Traf5, Traf6, Traf7, Traip, Trim10,
Trim11, Trim12a, Trim12c, Trim13, Trim14, Trim15, Trim16, Trim17, Trim2, Trim21, Trim23, Trim24, Trim25, Trim26, Trim27, Trim28, Trim3, Trim30a, Trim30b, Trim30c, Trim30d, Trim31, Trim32, Trim33, Trim34a,
Trim34b, Trim35, Trim36, Trim37, Trim38, Trim39, Trim40, Trim41, Trim43a, Trim43b, Trim43c, Trim44, Trim45, Trim47, Trim5, Trim50, Trim52, Trim54, Trim55, Trim56, Trim58, Trim59, Trim6, Trim60, Trim62,
Trim63, Trim65, Trim66, Trim68, Trim69, Trim7, Trim71, Trim72, Trim75, Trim8, Trim9, Triml1, Triml2, Trip12, Ttc3, Uba7, Ube2a, Ube2b, Ube2c, Ube2d1, Ube2d2a, Ube2d2b, Ube2d3, Ube2dnl1, Ube2dnl2,
Ube2e1, Ube2e2, Ube2e3, Ube2f, Ube2g1, Ube2g2, Ube2h, Ube2i, Ube2j1, Ube2j2, Ube2k, Ube2l3, Ube2l6, Ube2m, Ube2n, Ube2o, Ube2q1, Ube2q2, Ube2q2l, Ube2ql1, Ube2r2, Ube2s, Ube2t, Ube2u, Ube2v1,
Ube2w, Ube2z, Ube3a, Ube3b, Ube3c, Ube3d, Ube4a, Ube4b, Ubox5, Ubr1, Ubr2, Ubr3, Ubr4, Ubr5, Ubr7, Ufc1, Ufl1, Uhrf1, Uhrf2, Vps11, Vps18, Wdr24, Wdsub1, Wsb1, Wwp1,
Wwp2, Xiap, Zfp451, Zfp598, Zfp91, Zmiz1, Zmiz2, Znfx1, Znrf1, Znrf2, Znrf3, Znrf4, Zswim2, Zzef1
